# NET1

Organism: Saccharomyces cerevisiae
Source: YeastEnrichr library PPI Hubs BioGRID 2018
Set type: interaction partners of the named gene

Genes (84):
ADR1, BMH1, BRE5, CAC2, CCR4, CDC14, CDC28, CDC5, CDC55, CDC8, CHK1, CKA1, CKA2, CLB2, CLB3, CMK2, COY1, CRM1, CRN1, DBF2, DCS2, DHH1, DSN1, DUN1, FKH1,
FMP48, FOB1, FUS3, GDE1, HDA2, HHF1, HHF2, HMO1, HSP82, HTA2, HTZ1, ISW1, KIN2, LGE1, LRS4, MCK1, MET14, MMS22, NAB2, NAF1, NAN1, NOP1, NSI1, NUR1, PBS2,
PDE2, plk1, PRP43, PSR2, PTC7, RAD53, RIO1, RPA135, RPA190, RPA43, RPA49, RPC40, RPC82, RPO26, RTK1, SBP1, SDS22, SEC4, SGF29, SIR2, SNF1, SPT10, SPT21, SSA1, TAF5,
TOF2, UBC9, UBP3, URN1, UTP7, UTP9, VHS1, YCH1, YTA7
